GO term: thiamine phosphate phosphatase activity
Species: Homo sapiens
Database: Gene Ontology annotations
Description: Catalysis of the reaction: thiamine phosphate + H2O = thiamine + phosphate.
Identifier: GO:0042131
Synonyms: thiamin monophosphate phosphatase; thiamin phosphate phosphatase activity; ThMPase
Parent terms: is a phosphatase activity
Aspect: molecular function
Evidence codes: IEA electronic annotation; ISS sequence or structural similarity

Genes annotated directly (1):
- ACP3 (acid phosphatase 3): enables, ISS; IEA
